Organism: Mus musculus
Source: Alliance of Genome Resources disease annotations
Evidence codes: IEA electronic annotation

Associated genes (1):
- Nde1 (nudE neurodevelopment protein 1): implicated via orthology, IEA based on NDE1 (Hsa)

Disease: lissencephaly 4
A microlissencephaly characterized by lissencephaly, severe brain atrophy, extreme microcephaly, and profound intellectual disability that has material basis in homozygous or compound heterozygous mutation in the NDE1 gene on chromosome 16p13.11.
Identifier: DOID:0112235
Synonyms: LIS4; lissencephaly 4 with microcephaly
Parent terms: is a autosomal recessive disease; is a microlissencephaly; is a intellectual disability; is a microcephaly
